Organism: Mus musculus
Source: MSigDB 2026.2.Mm, Mammalian Phenotype Ontology

Members (6):
- Dspp (dentin sialophosphoprotein)
- Notum (notum palmitoleoyl-protein carboxylesterase)
- Postn (periostin, osteoblast specific factor)
- Ano5 (anoctamin 5)
- Csgalnact1 (chondroitin sulfate N-acetylgalactosaminyltransferase 1)
- Src (src proto-oncogene, non-receptor tyrosine kinase)

Gene list: MP_PERIODONTIUM_INFLAMMATION
local accumulation of fluid, plasma proteins, and leukocytes in the periodontium (including the gums and supporting structures of the teeth)
Exact source: MP:0030132
